Organism: Homo sapiens
Source: DoRothEA, low-confidence levels D and E
Confidence scale: A (highest, curated) to E (lowest, predicted from motifs or co-expression)

Confidence E, negative mode of regulation (237):
ACBD4, AGBL3, AGPAT4, AHSA2P, AMT, AMY2B, ANKAR, ANKRD10, ANKRD23, ANKRD36B, ANKZF1, ARGLU1, ARMCX4, BRICD5, C12orf76, C15orf40, C1QBP, C2orf92, C8orf44, CALR, CAPRIN2, CBX7, CCDC180, CCDC66, CCNL2,
CDK9, CDKL3, CENPT, CEP44, CEP95, CFAP44, CFAP91, CFL1, CLK1, CLK4, COA5, COQ10A, CRAMP1, CRBN, CRYGS, CRYZL1, CSAD, CTC1, CTSF, DCUN1D2, DCUN1D4, DDOST, DDX17, DGCR6, DIDO1,
DMTF1, DONSON, DPP3, DPY19L2, DYNLT2, EBF4, ECHDC2, EID2B, EIF2D, EIF4A3, EPM2AIP1, EXD3, EZH1, FAHD2A, FAHD2B, FAM227B, FAM228B, FBXO44, GATAD1, GNB3, GNRH1, GOLGA8A, GOLGA8B, GOLGA8N, GPR61,
GPRASP1, GSDMB, GSTM2, GTF2IRD2B, HCG27, HMGN3, IDS, IFRD1, IGIP, IL11RA, ING5, ITIH2, IZUMO4, KAT2A, KCNC4, KCTD7, KHDC4, KLHDC1, KYAT1, L3MBTL1, LEFTY1, LMBR1L, LRP2BP, LUC7L, LUC7L3,
MRPL38, MSANTD2, MTARC2, MTERF2, MTFR1L, MYH3, MYO15A, N4BP2L1, N4BP2L2, NICN1, NIPSNAP3B, NISCH, NME3, NPHP3, NPRL2, NRBP2, ORMDL1, P4HB, P4HTM, PAGR1, PDIA2, PGR, PHF1, PJVK, PLGLB1,
PNISR, PNPLA7, POGZ, POU6F1, PPIB, PPP1R3E, PRRT1, PRRT2, PRSS50, PRSS53, RBM39, RBM5, RIC3, RNASEH2C, RNPC3, RPN1, RPN2, RPRD1A, SAXO4, SEC31B, SHFL, SLC25A27, SLC6A16, SMPD3, SNRNP70,
SNRPN, SOX8, SPAG8, SPMIP8, SRSF5, STARD3, STX16, SUN1, TARS3, TDRD6, TFAP2E, THAP9, THOC1, TMEM116, TMEM120B, TMEM178A, TMEM50B, TRIM52, TRIM73, TRMT10B, TSPYL2, TTC14, TTC32, TUBA1B, TUBD1,
TUBG2, UBAP1L, UQCC6, USP20, VAMP1, VAMP2, VAMP4, VN1R1, WBP1, WDR33, YJU2B, ZBED8, ZBTB25, ZBTB26, ZFC3H1, ZFP14, ZFP2, ZFTRAF1, ZMAT1, ZNF10, ZNF12, ZNF133, ZNF141, ZNF169, ZNF211,
ZNF224, ZNF226, ZNF248, ZNF250, ZNF251, ZNF302, ZNF337, ZNF33B, ZNF345, ZNF354B, ZNF383, ZNF404, ZNF419, ZNF471, ZNF493, ZNF506, ZNF512, ZNF517, ZNF529, ZNF546, ZNF547, ZNF571, ZNF577, ZNF594, ZNF599,
ZNF607, ZNF667, ZNF780A, ZNF780B, ZNF785, ZNF793, ZNF83, ZNF84, ZNF875, ZRANB2, ZRSR2, ZSCAN18

Transcription factor: ZNF540 (zinc finger protein 540)
